# ZNF419 (zinc finger protein 419)

Organism: Homo sapiens
Source: ChEA3, GTEx co-expression library
Content: the 300 genes whose expression follows the factor's most closely across GTEx samples

Co-expressed genes (300):
ZNF547, ZNF211, ZNF549, ZNF671, ZNF814, VN1R1, ZNF551, ZNF418, ZNF540, ZNF605, ZNF75A, ZNF182, ZNF776, ZNF772, ZNF23, ZNF606, ZNF154, C10orf95-AS1, ZNF585B, RIC3, RPAP2, MTERF4, ZIK1, CAPN10-DT, ZGLP1,
MARCHF9, ZNF285, ZNF721, ZC3H8, SMG1P7, KCTD6, ZSCAN30, PRANCR, ZNF542P, ZNF510, ZNF133, LINC00665, ZNF566, PPP1R3E, TIGD1, HNRNPA1L2, ZNF302, ZNF227, ZNF529, ZNF594, ZNF461, ZNF404, ZNF253, ZNF875, KLHL22,
ZNF248, ZNF132, ZBTB46, AFG3L1P, ZNF528, MAPK8IP3, ZNF175, TMEM120B, ZNF32-AS1, TMEM161B-DT, SNHG20, OSGEP, ZNF226, ZNF30, YTHDF1, DNAJC3-DT, POLR3F, EML6, DICER1-AS1, ZNF780B, GRIPAP1, SYT14, EPM2AIP1, SLC25A27, ZNF334,
KCNC3, ZNF674-AS1, ZNF667, POLR3A, BRICD5, ATN1, SLC2A11, TRMT9B, TSC1, ZNF493, CELSR3, PCNX2, ZNF773, L3MBTL1, GGT7, GNAS, UBAP1L, MKRN7P, RBM4B, EME2, GPRASP1, CECR2, CRYGS, ZNF441, ICA1L,
HSDL1, UNC79, ZNF682, IRGQ, GNB3, COA5, LUC7L3, RNF146, ZNF197, ZNF585A, MATCAP1, ZNF582-DT, ZNF638, SAFB2, ZNF382, ZNF517, MSI2, ZNF614, ZNF528-AS1, ZSCAN26, ZNF140, CTBP1, PAXIP1-DT, UNC80, FGF17,
DFFB, BIVM, FBXO44, ZFP37, AGK, RAD51-AS1, RNF170, ABCC8, NPIPA1, ABHD10, TNRC6A, ZNF112, SYNE1, TTC3, NEURL4, TDRKH-AS1, TBC1D24, ATP6V0E2-AS1, AP3B2, QSOX2, ZNF195, USP49, PRR36, CELF3, TECTA,
PNISR, KSR2, LRRC74BNL, ARK2C, THOC1, SLC25A14, ZNF76, ATXN7L2, ZNF506, CROCCP3, CAMK2B, TOGARAM1, MCF2L, HSF4, ILF3-DT, PHEX-AS1, EID2B, FRMPD3, XKR7, ARRDC1-AS1, ZNF37A, MADD, ZNF304, PPIP5K1, HINFP,
ZNF550, ABCA11P, MRPS25, DTX3, ZNF436-AS1, TRIM52, SEC31B, THEM4, PRR3, LRP2BP, KNDC1, RTL5, KCNT1, CENATAC, AKAP8L, ZNF286A, NR2C1, VARS2, CRTC1, SNRNP70, PCLO, DOCK3, SPTBN4, ABHD14A, USP45,
MAP3K7, ANKS3, ZNF157, TUBGCP6, USP22, ZNF235, ZFP82, POU6F1, ZNF420, ACYP1, MYT1, POGZ, SS18L1, VSX1, ZNF793, NTN5, LINC01567, UPF3B, KPTN, ASIC3, PTPN4, TMC2, AHI1, LINC00632, ADAM20P1,
STXBP5L, ATP8A2, NAT14, CCNP, CPT1C, ZNF862, SYNE4, PWAR6, ALS2, NRN1L, PTOV1, MIR4453HG, MZF1, UNC13A, ZNF337, ZNF767P, RING1, PRKRIP1, SP4, FAM218A, PRMT7, NAA40, CARMIL3, GRIK2, C8orf44,
DPH1, TIGD7, GOLGA8A, ZNF781, ZBTB41, THUMPD3-AS1, IL21R-AS1, SBK1, DENND6B, PARP2, ZNF785, RAB26, TMEM175, SRRM3, GNPDA2, BRF1, WDR17, LINC01089, AGAP6, C19orf81, LINC02693, SRGAP3, KLC2, WFIKKN1, TMEM178A,
ORC4, URGCP, SNHG21, AKT2, TMEM145, MAPK8, TRIM9, DDX17, AMER3, ZNF251, RPS6KL1, PRRT2, ADAM22, KRABD4, TMEM266, CNTN6, LUC7L, CLVS2, VPS53, GPR61, KLHL3, CERS5, TNFRSF25, HECTD4, ZFP14
